Organism: Rattus norvegicus
Source: Alliance of Genome Resources disease annotations
Evidence codes: IEA electronic annotation

Associated genes (1):
- Csrp3 (cysteine and glycine rich protein 3): implicated via orthology, IEA based on CSRP3 (Hsa), Csrp3 (Mmu)

Disease: dilated cardiomyopathy 1M
A dilated cardiomyopathy that has material basis in mutation in the CSRP3 gene on chromosome 11p15.
Identifier: DOID:0110449
Synonyms: CMD1M
Parent terms: is a monogenic disease; is a dilated cardiomyopathy
